SEC24B
Homo sapiens, miEAA, NPInter mature

microRNAs (30):
hsa-miR-335-3p, hsa-miR-103a-2-5p, hsa-miR-153-3p, hsa-miR-3065-3p, hsa-miR-542-3p, hsa-miR-34a-3p, hsa-miR-20a-3p, hsa-miR-655-3p, hsa-miR-3143, hsa-miR-16-1-3p, hsa-miR-515-3p, hsa-miR-186-3p, hsa-miR-374b-3p, hsa-miR-33a-3p, hsa-miR-1324, hsa-miR-3146, hsa-miR-664a-3p, hsa-miR-107, hsa-miR-586, hsa-miR-505-3p, hsa-miR-625-3p, hsa-miR-33b-3p, hsa-miR-374a-3p, hsa-miR-323b-3p, hsa-miR-519e-3p,
hsa-miR-130a-3p, hsa-miR-548v, hsa-miR-935, hsa-miR-491-3p, hsa-miR-369-3p
